PGD2
Homo sapiens, Harmonizome dataset DGIdb Drug Targets 2026

Link: https://dgidb.org/results?searchType=drug&searchTerms=PGD2
Set type: drug
Association: protein-drug associations by data aggregation and curation
Measurement: association by data aggregation

Genes (9):
- PTGFR (prostaglandin F receptor)
- PTGER1 (prostaglandin E receptor 1)
- PTGDR (prostaglandin D2 receptor)
- PTGDR2 (prostaglandin D2 receptor 2)
- PPARA (peroxisome proliferator activated receptor alpha)
- PTGER4 (prostaglandin E receptor 4)
- PTGER2 (prostaglandin E receptor 2)
- PPARD (peroxisome proliferator activated receptor delta)
- PPARG (peroxisome proliferator activated receptor gamma)
